Cell type: Muscle cells, Testicle
Species: Homo sapiens
Database: singleCellBase
Subtypes: Smooth muscle cells; Vascular smooth muscle cells
Papers: The Dynamic Transcriptional Cell Atlas of Testis Development during Human Puberty | Single-cell analysis of developing and azoospermia Human testicles reveals central role of Sertoli cells
Tissue: Testicle

Markers, PMID 31928944 (1):
NOTCH3

Markers, PMID 33173058 (1):
NIBAN1
